ribosomal small subunit assembly (GO:0000028)
Caenorhabditis elegans, WormEnrichr library Coexpression Predicted GO Biological Process 2018

Set type: genes predicted for the term from their co-expression with genes already linked to it

Genes (146):
- rps-23 (Small ribosomal subunit protein uS12)
- vha-1 (V-type proton ATPase 16 kDa proteolipid subunit c 1)
- mlc-2 (Myosin regulatory light chain 2)
- rpl-29 (60S ribosomal protein L29)
- rpl-15 (Large ribosomal subunit protein eL15)
- nspg-6 (DUF19 domain-containing protein)
- C16A3.6 (Protein MAK16 homolog)
- mrpl-16 (Large ribosomal subunit protein uL16m)
- cri-3 (Conserved regulator of innate immunity protein 3)
- rpl-10a (Large ribosomal subunit protein uL1)
- nlp-40 (Peptide P4)
- rpl-17 (Large ribosomal subunit protein uL22)
- rps-7 (Small ribosomal subunit protein eS7)
- mrpl-55 (39S ribosomal protein L55, mitochondrial)
- cps-6 (Endonuclease G, mitochondrial)
- rps-27A (Ubiquitin-like protein 1)
- nhr-80 (Nuclear hormone receptor family member nhr-80)
- rps-9 (Small ribosomal subunit protein uS4)
- mtss-1 (Single-stranded DNA-binding protein, mitochondrial)
- Y32F6A.4 (Amino acid transporter transmembrane domain-containing protein)
- mai-2 (ATPase inhibitor mai-2, mitochondrial)
- haf-4 (ABC-type antigen peptide transporter)
- rpl-26 (Large ribosomal subunit protein uL24)
- rps-5 (Small ribosomal subunit protein uS7)
- F56B3.11 (Mitochondrial import inner membrane translocase subunit Tim21;TIM21-like protein, mitochondrial)
- fce-1 (CAAX prenyl protease 1 homolog)
- mars-1 (Methionine--tRNA ligase, cytoplasmic;tRNA-binding domain-containing protein)
- rpl-35 (Large ribosomal subunit protein uL29)
- F40A3.3 (Phosphatidylethanolamine-binding protein;Phosphatidylethanolamine-binding protein homolog F40A3.3)
- rpl-7 (Large ribosomal subunit protein uL30)
- rpl-38 (Large ribosomal subunit protein eL38)
- timm-23 (Mitochondrial import inner membrane translocase subunit TIM23)
- nlp-27 (Neuropeptide-Like Protein)
- nars-1 (Asparagine--tRNA ligase, cytoplasmic)
- phb-1 (Mitochondrial prohibitin complex protein 1)
- mrps-15 (Small ribosomal subunit protein uS15m)
- rpl-22 (Large ribosomal subunit protein eL22)
- ife-1 (Eukaryotic translation initiation factor 4E-1;eIF-4F 25 kDa subunit)
- oaz-1 (Ornithine decarboxylase antizyme)
- rplp-1 (Large ribosomal subunit protein P1)
- nduv-2 (putative NADH dehydrogenase)
- asg-2 (putative ATP synthase subunit g 2, mitochondrial)
- mrpl-47 (Large ribosomal subunit protein uL29m)
- Y53G8AR.8 (ATP synthase subunit s-like protein)
- tni-3 (Troponin I 3)
- rpl-13A (Large ribosomal subunit protein uL13)
- ndua-7 (NADH dehydrogenase)
- rab-19 (Ras-related protein Rab-43)
- tni-4 (Troponin I 4)
- got-1.2 (Aspartate aminotransferase, cytoplasmic)
- cyc-2.1 (Cytochrome c 2.1)
- cyc-1 (Cytochrome c domain-containing protein)
- F09E5.3 (Putative deoxyribose-phosphate aldolase)
- mpk-2 (Mitogen-activated protein kinase)
- cyn-3 (Peptidyl-prolyl cis-trans isomerase 3)
- rpl-6 (Large ribosomal subunit protein eL6)
- drr-2 (RRM domain-containing protein)
- rpl-10L (Large ribosomal subunit protein uL16)
- romo-1 (Reactive oxygen species modulator 1)
- rpl-5 (Large ribosomal subunit protein uL18)
- rpl-34 (Large ribosomal subunit protein eL34)
- ndab-1 (Acyl carrier protein)
- rps-4 (Small ribosomal subunit protein eS4)
- sdhd-1 (Putative succinate dehydrogenase)
- mtrf-1L (Peptide chain release factor 1;putative peptide chain release factor 1, mitochondrial)
- T02H6.11 (Cytochrome b-c1 complex subunit 7)
- rpl-14 (Large ribosomal subunit protein eL14)
- pas-7 (Proteasome subunit alpha type-3)
- unc-27 (Troponin I 2)
- sid-2 (Systemic RNA interference defective protein 2)
- rps-27 (Small ribosomal subunit protein eS27)
- rpl-11.2 (Large ribosomal subunit protein uL5B)
- bcat-1 (Branched-chain-amino-acid aminotransferase, cytosolic)
- cex-2 (Calexcitin-2)
- mdh-1 (Malate dehydrogenase, cytoplasmic)
- R07E3.1 (Papain family cysteine protease;Pept_C1 domain-containing protein)
- rab-39 (Ras-related protein rab-39)
- rps-28 (Small ribosomal subunit protein eS28)
- ubq-2 (Ubiquitin)
- abcf-3 (ABC transporter domain-containing protein)
- gas-1 (putative NADH dehydrogenase)
- kat-1 (Acetyl-CoA acetyltransferase homolog, mitochondrial)
- spp-3 (Saposin B-type domain-containing protein)
- rps-15 (Small ribosomal subunit protein uS19)
- rps-14 (Small ribosomal subunit protein uS11)
- rpl-36 (Large ribosomal subunit protein eL36)
- pars-1 (proline--tRNA ligase)
- rps-8 (Small ribosomal subunit protein eS8)
- pyp-1 (Inorganic pyrophosphatase 1)
- manf-1 (Mesencephalic astrocyte-derived neurotrophic factor homolog)
- rack-1 (Small ribosomal subunit protein RACK1)
- lon-1 (Protein lon-1;SCP domain-containing protein)
- skr-3 (Skp1-related protein)
- rpl-23A.2 (Large ribosomal subunit protein uL23B)
- Y54G2A.18 (Endoplasmic reticulum transmembrane protein)
- sqv-4 (UDP-glucose 6-dehydrogenase)
- rps-19 (Small ribosomal subunit protein eS19)
- C25G4.2 (Esterase C25G4.2)
- mrps-18B (28S ribosomal protein S18-2, mitochondrial)
- dars-1 (Aspartate--tRNA ligase, cytoplasmic)
- rpl-8 (Large ribosomal subunit protein uL2)
- ddp-1 (Mitochondrial import inner membrane translocase subunit Tim8)
- rsl-24D1 (putative ribosome biogenesis protein RLP24)
- mrpl-39 (Mitochondrial Ribosomal Protein, Large)
- eelo-2 (Peptidase M3A/M3B catalytic domain-containing protein)
- spp-5 (Saposin B-type domain-containing protein)
- gta-1 (putative 4-aminobutyrate aminotransferase, mitochondrial)
- rpl-3 (Large ribosomal subunit protein uL3)
- cox-15 (EOG090X04TT)
- ech-5 (Enoyl-CoA hydratase, mitochondrial)
- spp-1 (Saposin B-type domain-containing protein)
- haf-9 (ABC-type antigen peptide transporter)
- rpl-31 (Large ribosomal subunit protein eL31)
- rpsa-1 (Small ribosomal subunit protein uS2)
- rpl-7A (Large ribosomal subunit protein eL8)
- rps-21 (Small ribosomal subunit protein eS21)
- umps-1 (Orotidine 5'-phosphate decarboxylase)
- rplp-0 (Large ribosomal subunit protein uL10)
- rrp-1 (Ribosomal RNA processing protein 1 homolog)
- C37C3.2 (Eukaryotic translation initiation factor 5)
- hip-1 (STI1 domain-containing protein)
- rps-10 (Plectin/eS10 N-terminal domain-containing protein)
- C14B9.10 (Complex III subunit 9)
- gfm-1 (Elongation factor G, mitochondrial)
- rpl-23A.1 (Large ribosomal subunit protein uL23A)
- rps-16 (Small ribosomal subunit protein uS9)
- mrps-2 (Small ribosomal subunit protein uS2m)
- rps-3 (Small ribosomal subunit protein uS3)
- zip-3 (Transcription factor zip-3)
- nape-1 (N-acyl-phosphatidylethanolamine-hydrolyzing phospholipase D 1)
- mrps-12 (Small ribosomal subunit protein uS12m)
- znf-593 (Zinc finger protein 593 homolog)
- rpl-24 (Large ribosomal subunit protein eL24)
- daf-31 (N-alpha-acetyltransferase daf-31)
- ech-7 (putative enoyl-CoA hydratase, mitochondrial)
- cpz-2 (cathepsin X)
- rpl-9 (Large ribosomal subunit protein uL6)
- F13D11.3 (Protein-tyrosine-phosphatase)
- tpi-1 (Triosephosphate isomerase)
- rps-20 (Small ribosomal subunit protein uS10)
- acl-7 (Phospholipid/glycerol acyltransferase domain-containing protein)
- ndus-8 (putative NADH dehydrogenase)
- prdx-6 (Thioredoxin domain-containing protein)
- nduf-6 (putative NADH dehydrogenase)
- mans-2 (Mannosyl-oligosaccharide 1,2-alpha-mannosidase mans-2)
- rpl-11.1 (Large ribosomal subunit protein uL5A)
